Phenotype: inviable after spore germination, without cell division, abnormal septum morphology
Species: Schizosaccharomyces pombe
Database: PomBase single-locus phenotype annotations
Description: A phenotype in which a spore germinates to produce an inviable cell that does not divide, and that has a septum with abnormal size, shape, or structure.
Identifier: FYPO:0004114
Synonyms: inviable after spore germination, undivided cell, abnormal septum morphology; inviable after spore germination, without cell division, abnormal septum formation; inviable following spore germination, without cell division, abnormal septum morphology; inviable germinated spore, without cell division, abnormal septum morphology; lethal after spore germination, without cell division, abnormal septum morphology
Parent terms: is a inviable after spore germination, without cell division; is a abnormal septum morphology during vegetative growth
Child terms with annotated genes: inviable after spore germination, without cell division, abnormal septum morphology, enlarged nucleus (1)

Genes whose perturbation gives this phenotype (3):
- kap109 (karyopherin/importin beta family nuclear export signal receptor Kap109): kap109delta (deletion, microscopy) PMID:15116432
- nup146 (nucleoporin, WD repeat Nup146): nup146delta (deletion, microscopy) PMID:15116432
- kap95 (karyopherin/importin beta family nuclear import signal receptor Kap95): kap95delta (deletion, microscopy) PMID:15116432

Further genes annotated to more specific terms (1):
nup189
